GO term: adenine transport
Species: Danio rerio
Database: Gene Ontology annotations
Description: The directed movement of adenine, 6-aminopurine, into, out of or within a cell, or between cells, by means of some agent such as a transporter or pore.
Identifier: GO:0015853
Synonyms: adenine transmembrane transport
Parent terms: is a purine nucleobase transport
Aspect: biological process
Evidence codes: IBA biological aspect of ancestor

Genes annotated directly (1):
- slc29a2 (solute carrier family 29 member 2): involved in, IBA
